Organism: Homo sapiens
Source: miEAA, GO Annotations indirect mature

microRNAs (135):
hsa-let-7b-5p hsa-miR-106a-5p hsa-miR-106b-5p hsa-miR-1207-3p hsa-miR-122-5p hsa-miR-1234-3p hsa-miR-1237-5p hsa-miR-130b-5p hsa-miR-146a-5p hsa-miR-146b-5p hsa-miR-150-5p hsa-miR-15a-5p hsa-miR-15b-5p hsa-miR-16-5p hsa-miR-17-5p hsa-miR-186-3p hsa-miR-195-5p hsa-miR-1976 hsa-miR-20a-5p hsa-miR-20b-5p hsa-miR-222-5p hsa-miR-223-5p hsa-miR-25-5p hsa-miR-297 hsa-miR-302a-3p
hsa-miR-302b-3p hsa-miR-302c-3p hsa-miR-302d-3p hsa-miR-302e hsa-miR-30a-3p hsa-miR-30d-3p hsa-miR-30e-3p hsa-miR-3126-5p hsa-miR-3135b hsa-miR-3160-3p hsa-miR-3180 hsa-miR-3180-3p hsa-miR-3196 hsa-miR-323a-5p hsa-miR-329-5p hsa-miR-335-3p hsa-miR-335-5p hsa-miR-3649 hsa-miR-365a-5p hsa-miR-3688-5p hsa-miR-372-3p hsa-miR-373-3p hsa-miR-377-5p hsa-miR-378a-5p hsa-miR-3924
hsa-miR-3929 hsa-miR-424-3p hsa-miR-4251 hsa-miR-4267 hsa-miR-433-3p hsa-miR-4433a-3p hsa-miR-4454 hsa-miR-4456 hsa-miR-4478 hsa-miR-4487 hsa-miR-4488 hsa-miR-455-3p hsa-miR-4695-5p hsa-miR-4697-5p hsa-miR-4707-3p hsa-miR-4753-3p hsa-miR-4768-3p hsa-miR-4768-5p hsa-miR-484 hsa-miR-485-5p hsa-miR-490-3p hsa-miR-519d-3p hsa-miR-520a-3p hsa-miR-520b-3p hsa-miR-520c-3p
hsa-miR-520d-3p hsa-miR-520e-3p hsa-miR-520g-3p hsa-miR-520h hsa-miR-526b-3p hsa-miR-541-3p hsa-miR-548a-3p hsa-miR-548ad-3p hsa-miR-548ar-3p hsa-miR-548az-3p hsa-miR-548e-3p hsa-miR-548f-3p hsa-miR-558 hsa-miR-567 hsa-miR-5690 hsa-miR-582-3p hsa-miR-583 hsa-miR-589-5p hsa-miR-595 hsa-miR-6081 hsa-miR-6086 hsa-miR-615-3p hsa-miR-637 hsa-miR-644a hsa-miR-6499-3p
hsa-miR-6513-3p hsa-miR-6515-3p hsa-miR-6516-5p hsa-miR-654-5p hsa-miR-658 hsa-miR-665 hsa-miR-6769a-5p hsa-miR-6769b-5p hsa-miR-6778-3p hsa-miR-6787-3p hsa-miR-6790-3p hsa-miR-6800-3p hsa-miR-6804-3p hsa-miR-6809-3p hsa-miR-6816-5p hsa-miR-6817-3p hsa-miR-6821-3p hsa-miR-6833-3p hsa-miR-6846-5p hsa-miR-6848-5p hsa-miR-6852-5p hsa-miR-6873-3p hsa-miR-6873-5p hsa-miR-6875-5p hsa-miR-6884-5p
hsa-miR-7-5p hsa-miR-7107-5p hsa-miR-7110-3p hsa-miR-7153-5p hsa-miR-7851-3p hsa-miR-7977 hsa-miR-876-3p hsa-miR-891a-3p hsa-miR-92a-2-5p hsa-miR-93-5p

microRNA set: CDP phosphatase activity (GO:0036384)
